GO term: ectoderm development
Species: Gallus gallus
Database: Gene Ontology annotations
Description: The process whose specific outcome is the progression of the ectoderm over time, from its formation to the mature structure. In animal embryos, the ectoderm is the outer germ layer of the embryo, formed during gastrulation.
Identifier: GO:0007398
Parent terms: is a tissue development; is a animal gross anatomical part developmental process
Child terms with annotated genes: ectoderm formation (1); ectodermal cell differentiation (1)
Aspect: biological process
Evidence codes: ISS sequence or structural similarity

Genes annotated directly (1):
- AMER2 (APC membrane recruitment protein 2): involved in, ISS

Further genes annotated to more specific terms (2):
LHX1, ITGA6
